mosaic variegated aneuploidy syndrome 3
Homo sapiens, Rat Genome Database disease ontology annotations

A mosaic variegated aneuploidy syndrome that has material basis in homozygous mutation in the TRIP13 gene on chromosome 5p15 that results in no detectable TRIP13 protein.

Identifier: DOID:0080689
Synonyms: MVA3
Parent terms: is a autosomal recessive disease; is a mosaic variegated aneuploidy syndrome
Evidence codes: IAGP association of genotype and phenotype

Genes annotated directly (1):
- TRIP13 (thyroid hormone receptor interactor 13): IAGP from ClinVar; IAGP from OMIM; IAGP from ClinVar PMID:17576681; 2 more
